Organism: Xenopus tropicalis
Source: Gene Ontology annotations
Aspect: biological process
Evidence codes: ISS sequence or structural similarity

Genes annotated directly (1):
- jagn1 (jagunal homolog 1): acts upstream of or within, ISS

GO term: defense response to fungus
Reactions triggered in response to the presence of a fungus that act to protect the cell or organism.
Identifier: GO:0050832
Synonyms: defence response to fungi; defence response to fungus; defense response to fungi
Parent terms: is a defense response; is a response to fungus
